Organism: Homo sapiens
Source: GeneSigDB
Tissue: Ovarian
Study organism: Human
Platform: affy_U133A
Source paper: PMID 16115948, Table21

Genes (38):
GDI2, AP1M2, IDO1, PSMB2, IGHM, ARPC2, TMED9, TAF10, MRPL57, CLEC2D, ARHGDIB, PCBP2, UQCR11, EIF3D, CBX1, AP3S1, HNRNPA0, RPL31, SNU13, COPB1, PRMT1, DEK, RAD23A, LGALS1, GMNN,
RPS6, COL5A2, AFTPH, PLAAT4, FSTL1, UBE2N, NDUFS8, RPS27, ILF2, RPL10A, GSTO1, NRDC, CTR9

Signature: Ovarian_Okamoto05_44genes
Table 2. Permutation analyses of 17 genes * P value and 95% confidence interval obtained by permutation t tests. † Mean raw data of chemoresistant cell lines plus resistant patients' tumors/mean raw data of chemosensitive cell lines plus supersensitive patients' tumors. ‡ Mean raw data of chemoresistant cell lines/mean raw data of chemosensitive cell lines. § Mean raw data of resistant patients' tumors/mean raw data of supersensitive patients' tumors. ? Reduced expression of the gene in chemoresistant cell lines and resistant patients' tumors was confirmed with RT-PCR. ¶ Increased expression of the gene in chemoresistant cell lines and resistant patients' tumors was confirmed with RT-PCR
